Disease: progressive familial intrahepatic cholestasis 1
Species: Rattus norvegicus
Database: Alliance of Genome Resources disease annotations
Description: A progressive familial intrahepatic cholestasis characterized by autosomal recessive inheritance that has material basis in mutation in the ATP8B1 gene on chromosome 18q21.
Identifier: DOID:0070226
Synonyms: Byler's disease; Byler disease; fatal intrahepatic cholestasis; FIC1 deficiency; PFIC1; progressive familial intrahepatic cholestasis
Parent terms: is a autosomal recessive disease; is a progressive familial intrahepatic cholestasis
Evidence codes: IEA electronic annotation

Associated genes (1):
- Atp8b1 (ATPase phospholipid transporting 8B1): implicated via orthology, IEA based on ATP8B1 (Hsa)
